microRNA set: MRPS25
Species: Homo sapiens
Database: miEAA, NPInter mature

microRNAs (77):
- hsa-miR-125a-3p
- hsa-miR-125b-5p
- hsa-miR-1271-3p
- hsa-miR-132-3p
- hsa-miR-135b-5p
- hsa-miR-136-3p
- hsa-miR-149-3p
- hsa-miR-155-3p
- hsa-miR-182-3p
- hsa-miR-185-3p
- hsa-miR-186-3p
- hsa-miR-188-3p
- hsa-miR-192-3p
- hsa-miR-199b-5p
- hsa-miR-21-3p
- hsa-miR-212-5p
- hsa-miR-214-5p
- hsa-miR-215-5p
- hsa-miR-27b-3p
- hsa-miR-28-3p
- hsa-miR-296-3p
- hsa-miR-302c-3p
- hsa-miR-31-5p
- hsa-miR-3139
- hsa-miR-3146
- hsa-miR-3184-3p
- hsa-miR-331-3p
- hsa-miR-338-3p
- hsa-miR-339-5p
- hsa-miR-340-5p
- hsa-miR-342-3p
- hsa-miR-34a-3p
- hsa-miR-34c-5p
- hsa-miR-365a-3p
- hsa-miR-365b-3p
- hsa-miR-370-3p
- hsa-miR-373-3p
- hsa-miR-378a-5p
- hsa-miR-378b
- hsa-miR-378c
- hsa-miR-378d
- hsa-miR-378e
- hsa-miR-378f
- hsa-miR-378h
- hsa-miR-378i
- hsa-miR-409-5p
- hsa-miR-422a
- hsa-miR-423-5p
- hsa-miR-4306
- hsa-miR-4319
- hsa-miR-449a
- hsa-miR-449b-3p
- hsa-miR-450a-1-3p
- hsa-miR-485-3p
- hsa-miR-488-3p
- hsa-miR-489-3p
- hsa-miR-490-3p
- hsa-miR-495-3p
- hsa-miR-497-3p
- hsa-miR-532-3p
- hsa-miR-542-3p
- hsa-miR-5688
- hsa-miR-590-3p
- hsa-miR-597-5p
- hsa-miR-613
- hsa-miR-665
- hsa-miR-6866-3p
- hsa-miR-6884-5p
- hsa-miR-6893-3p
- hsa-miR-708-3p
- hsa-miR-7153-5p
- hsa-miR-744-3p
- hsa-miR-760
- hsa-miR-765
- hsa-miR-9-5p
- hsa-miR-92a-2-5p
- hsa-miR-96-5p
